Structure: accessory nerve
Species: Mus musculus
Database: Alliance of Genome Resources curated wild-type expression
Identifier: EMAPA:17265
Parent terms: is a spinal nerve; is a cranial nerve
Child terms with annotated genes: accessory nerve cranial component (1); accessory nerve spinal component (2)
Aspect: anatomical structure

Genes expressed here (9):
- Adcyap1 (adenylate cyclase activating polypeptide 1): (TS19, RNA in situ) PMID:9729410
- Dlg1 (discs large MAGUK scaffold protein 1): (TS22, knock-in reporter) PMID:11238884
- Dnajb5 (DnaJ heat shock protein family (Hsp40) member B5): (TS23, RNA in situ) PMID:21267068
- Ephb2 (Eph receptor B2): (TS18, immunohistochemistry) PMID:8134103; (TS19, immunohistochemistry) PMID:8134103
- Esrra (estrogen related receptor, alpha): (TS21, RNA in situ) PMID:9256346; (TS23, RNA in situ) PMID:9256346
- Eya2 (EYA transcriptional coactivator and phosphatase 2): (TS20, knock-in reporter) PMID:33715274
- Isl1 (ISL1 transcription factor, LIM/homeodomain): (TS19, knock-in reporter) PMID:23906961; (TS21, knock-in reporter) PMID:23906961
- Nefm (neurofilament, medium polypeptide): (TS19, immunohistochemistry) PMID:10946068; (TS19, immunohistochemistry) PMID:26858598
- Zdhhc2 (zinc finger, DHHC domain containing 2): (TS23, RNA in situ) PMID:21267068

Further genes annotated to more specific terms (1):
Cntn2
